Organism: Canis lupus familiaris
Source: Gene Ontology annotations
Aspect: molecular function
Evidence codes: IBA biological aspect of ancestor

Genes annotated directly (1):
- C1QBP (complement C1q binding protein): enables, IBA

GO term: C5-methylcytidine-containing RNA reader activity
A protein adaptor that recognizes and binds an RNA molecule modified by C5-methylcytidine.
Identifier: GO:0062153
Parent terms: is a protein-RNA adaptor activity
